TG(20:2n6/20:0/22:6(4Z,7Z,10Z,13Z,16Z,19Z))
Homo sapiens, Harmonizome dataset HMDB Metabolites of Enzymes

Link: http://www.hmdb.ca/metabolites/HMDB53327
Set type: metabolite
Association: protein-metabolite associations by manual literature curation
Measurement: association by literature curation

Genes (34):
APOA1, APOA4, APOA5, APOB, APOC3, APOE, CD36, CEL, CES1, CETP, CPT1A, CPT1B, CPT2, DGAT1, DGAT2, LIPA, LIPC, LIPE, LIPF, LIPG, LPL, MGLL, MOGAT1, MOGAT2, MOGAT3,
MTTP, P4HB, PLB1, PNLIP, PNLIPRP1, PNLIPRP2, PNPLA3, PNPLA4, SLC27A1
